MDA-MB-436
Homo sapiens, Enrichr library DepMap WG CRISPR Screens Sanger CellLines 2019

Set type: genes whose CRISPR knockout reduces the fitness of a cancer cell line
Resource: https://depmap.org/

Genes (393):
ACAT1, ACAT2, ACO2, ACTB, ACTR8, ADAM21, AGAP6, AIRIM, AKTIP, ALG10, ALG10B, AMY1B, ANKRD36, ANP32A, AP1S2, APOBEC4, ARF3, ARHGAP11A, ARHGAP11B, ARHGEF5, ARL4A, ATL2, ATP5F1C, ATP5PB, ATP5PD,
ATP5PF, AZI2, BDP1, BIRC2, BIRC8, BMI1, BPNT2, BSPH1, BUD13, C1D, C1GALT1, C6orf89, CAD, CC2D2B, CCAR1, CCDC43, CCDC66, CCDC68, CCDC90B, CCNB1, CCNC, CCR5, CCT6B, CD276, CD86,
CDK12, CEP350, CETN3, CFAP20, CFC1, CFHR1, CFHR3, CFL1, CHPT1, CIMAP3, CIP2A, CLASRP, CLCC1, CMAS, CMC1, COG8, COX4I1, COX6C, CRIPTO, CRYZL1, CSNK2A1, CUL1, CWF19L2, CXCL10, CYCS,
CYP2C9, CYP4F11, DAP, DAZL, DEFB114, DHX35, DIS3, DLD, DMAC2, DMXL2, DNAJA1, DNAJC10, DNAJC9, DNMT1, DSTN, DYNLT5, EAPP, EEF1G, EGF, EIF2B1, EIF4G1, EIF4G2, ELOF1, ELP2, ELP5,
ELP6, ENTPD5, ENTPD7, ERCC6-PGBD3, ERCC6L, EXOSC1, FAAP24, FAIM, FAM3B, FAM47B, FAM91A1, FAR2, FCER1A, FNBP4, FNTB, FOXM1, FOXO3, FTSJ3, GAPDH, GBE1, GET1, GET3, GFER, GFM1, GML,
GNE, GOLGA8M, GPATCH1, GPBP1L1, GPR171, GRPEL2, GTF2H2, GTF2H3, GTF3C4, GTPBP10, GYPE, H2AC18, H2AC20, H2BC12, H2BC21, H2BC5, HGF, HIGD1A, HIGD2A, HIKESHI, HMHB1, HNRNPA1, HNRNPA2B1, HPR, HSCB,
HUWE1, IDH3A, IER3IP1, IFNA21, IFRD1, IFT46, IFT81, IKBKG, IL18, IPPK, IST1, ISY1-RAB43, KANSL1, KCNH5, KCTD9, KDM5B, KRT8, KRTAP19-6, KRTAP4-8, LAMTOR1, LEMD2, LEO1, LGALS9C, LIMS4, LRRC37A3,
LSMEM1, LYPLA1, MAEA, MANF, MBD3L3, MCTS1, MDGA2, MEIOC, MEMO1, MFN1, MICOS10, MIF4GD, MIMS1, MIR646HG, MLST8, MLX, MMS19, MOCS2, MRPL10, MRPL14, MRPL17, MRPL21, MRPL28, MRPL35, MRPL41,
MRPL43, MRPL44, MRPL45, MRPL46, MRPL47, MRPL48, MRPL50, MRPS11, MRPS25, MRPS28, MRPS33, MRPS34, MRPS35, MTG1, MTIF2, MTRF1, NAE1, NCF1, NCOA4, NDOR1, NDUFS5, NELFA, NELFE, NEMP2, NFYB,
NHLRC2, NOC4L, NOL11, NOP2, NRAS, NRBF2, NT5DC1, NUMA1, NUMB, NUP58, NXF1, OGDH, OLA1, ORC5, PAF1, PCNP, PCP4L1, PDAP1, PDCD5, PDCL2, PDE3B, PDP2, PELO, PFDN1, PFDN5,
PFN1, PGAM1, PIGY, PLEKHM1, PNISR, POLR1E, POLR3G, POLRMT, POTEG, PPA2, PPAT, PPIE, PPIL1, PPP1CA, PPP3R1, PPP6R3, PRAMEF22, PRDX3, PRKAG1, PRKRA, PRP4K, PRR14L, PSMG1, PSMG2, PYURF,
RANBP2, RAP1B, RASA4B, RBM26, RBM27, RBM48, RDM1, RFPL4A, RGS13, RNF145, RNF2, RPL10, RPRD1A, RRAGA, RRAGC, RTN4IP1, RTRAF, RUMY4, SAR1A, SART1, SDHB, SERINC1, SHOC2, SKA3, SKAP2,
SKP2, SLC25A33, SLC38A2, SMAGP, SMS, SNRNP48, SNX25, SREK1IP1, SSX3, STAM, STX5, STYX, SUMO2, TAAR1, TAC4, TAF13, TAS2R43, TAS2R5, TCEAL7, TCEANC2, TEFM, TELO2, TFAM, TFB2M, TFDP1,
TIMM23, TLK2, TM9SF2, TM9SF3, TMED2, TMEM167A, TMEM242, TMOD3, TMSB4Y, TOMM20, TRMT11, TTC19, TTC4, TTC5, TUBB4B, TXNDC9, TYMS, UBA6, UBE2H, UBE2N, UBE2Q2, UCHL5, UGT1A9, UGT2B15, UMPS,
UNC79, UQCRB, UQCRC2, UQCRQ, USP1, USP8, USP9X, UTP23, VEZF1, VHL, VPS26A, VPS37A, VPS4A, WAC, WDR46, WDR48, WDR74, WDR93, XAGE3, XPNPEP3, XRN1, YEATS4, YIPF5, YWHAZ, YY1,
ZC3H18, ZCRB1, ZMAT5, ZNF143, ZNF285, ZNF382, ZNF559, ZNF69, ZNF706, ZNF714, ZNF729, ZNF83, ZNF839, ZNF91, ZNF98, ZRANB2, ZSCAN4, ZUP1
